Disease: retinitis
Species: Homo sapiens
Database: Rat Genome Database disease ontology annotations
Description: Inflammation of the RETINA. It is rarely limited to the retina, but is commonly associated with diseases of the choroid (CHORIORETINITIS) and of the OPTIC DISK (neuroretinitis).
Identifier: DOID:3612
Parent terms: is a retinal disease
Child terms with annotated genes: cytomegalovirus retinitis (5); acute retinal necrosis syndrome (3); chorioretinitis (7); Experimental Autoimmune Uveoretinitis (13)
Evidence codes: EXP inferred from experiment; IAGP association of genotype and phenotype; ISO sequence orthology

Genes annotated directly (9):
- CCL2 (C-C motif chemokine ligand 2): ISO PMID:25159208
- CCR2 (C-C motif chemokine receptor 2): ISO PMID:24142887
- CRH (corticotropin releasing hormone): EXP from CTD PMID:11384150
- CX3CR1 (C-X3-C motif chemokine receptor 1): ISO PMID:24142887
- HK1 (hexokinase 1): IAGP from ClinVar PMID:25741868
- IFT172 (intraflagellar transport 172): IAGP from ClinVar PMID:25741868
- IL1B (interleukin 1 beta): ISO PMID:9008627
- MIF (macrophage migration inhibitory factor): ISO PMID:10617911
- NDP (norrin cystine knot growth factor NDP): EXP from CTD PMID:29654250

Further genes annotated to more specific terms (19):
CD40LG, HLA-B, C3, ITGA2, STAT3, IL10, ACE2, CXCL8, COL2A1, IFNG, ERAP2, ICAM1, TNFRSF1A, RIPK3, IL4, IL2, CFB, IL6, TNF
